uterus development
Rattus norvegicus, Gene Ontology annotations

The reproductive developmental process whose specific outcome is the progression of the uterus over time, from its formation to the mature structure.

Identifier: GO:0060065
Parent terms: is a animal organ development; is a reproductive structure development
Child terms with annotated genes: uterine epithelium development (3); uterus morphogenesis (6)
Aspect: biological process
Evidence codes: IEA electronic annotation; ISO sequence orthology; ISS sequence or structural similarity

Genes annotated directly (4):
- Gata3 (GATA binding protein 3): involved in, ISO
- Lhx1 (LIM homeobox 1): involved in, ISS; IEA; ISO
- Rbp4 (retinol binding protein 4): involved in, ISO
- Tgfb2 (transforming growth factor, beta 2): involved in, ISO

Genes annotated directly: acts upstream of or within, ISO (21):
- Antxr2 (ANTXR cell adhesion molecule 2)
- Cdkn1c (cyclin-dependent kinase inhibitor 1C)
- Cited2 (Cbp/p300 interacting transactivator with ED-rich tail 2)
- Col6a1 (collagen type VI alpha 1 chain)
- Cyp19a1 (cytochrome P450, family 19, subfamily a, polypeptide 1)
- Errfi1 (ERBB receptor feedback inhibitor 1)
- Esr1 (estrogen receptor 1)
- Esr2 (estrogen receptor 2)
- Foxl2 (forkhead box L2)
- Fshr (follicle stimulating hormone receptor)
- Greb1l (GREB1 like retinoic acid receptor coactivator)
- Hoxa10 (homeobox A10)
- Hoxa11 (homeobox A11)
- Hoxa9 (homeobox A9)
- Itih5 (inter-alpha-trypsin inhibitor heavy chain 5)
- Lhcgr (luteinizing hormone/choriogonadotropin receptor)
- Myocd (myocardin)
- Smad4 (SMAD family member 4)
- Src (SRC proto-oncogene, non-receptor tyrosine kinase)
- Wnt5a (Wnt family member 5A)
- Wnt7a (Wnt family member 7A)

Further genes annotated to more specific terms (6):
- Kdm5b (lysine demethylase 5B)
- Cdh1 (cadherin 1)
- Nipbl (NIPBL, cohesin loading factor)
- Ash1l (ASH1 like histone lysine methyltransferase)
- Stra6 (signaling receptor and transporter of retinol STRA6)
- Wnt9b (Wnt family member 9B)
